Organism: Homo sapiens
Source: miEAA, NPInter mature

microRNAs (84):
- hsa-miR-520c-3p
- hsa-miR-15a-3p
- hsa-miR-373-3p
- hsa-miR-382-3p
- hsa-miR-23b-3p
- hsa-miR-147b-3p
- hsa-miR-302a-3p
- hsa-miR-550a-3p
- hsa-miR-23c
- hsa-miR-3681-3p
- hsa-miR-181b-3p
- hsa-miR-30e-3p
- hsa-miR-30a-3p
- hsa-miR-424-3p
- hsa-miR-367-3p
- hsa-miR-130a-3p
- hsa-miR-3128
- hsa-miR-671-3p
- hsa-miR-92b-3p
- hsa-miR-454-3p
- hsa-miR-331-3p
- hsa-miR-19b-1-5p
- hsa-miR-19a-3p
- hsa-miR-362-3p
- hsa-miR-4644
- hsa-miR-1264
- hsa-miR-140-3p
- hsa-miR-148a-3p
- hsa-miR-301b-3p
- hsa-miR-185-3p
- hsa-miR-3126-3p
- hsa-miR-302b-3p
- hsa-miR-152-3p
- hsa-miR-3065-3p
- hsa-miR-302d-3p
- hsa-miR-520b-3p
- hsa-miR-489-3p
- hsa-miR-200c-3p
- hsa-miR-532-3p
- hsa-miR-520d-5p
- hsa-miR-3666
- hsa-miR-196a-3p
- hsa-miR-875-3p
- hsa-miR-568
- hsa-miR-603
- hsa-miR-92a-1-5p
- hsa-miR-20a-3p
- hsa-miR-542-3p
- hsa-miR-520a-5p
- hsa-miR-30d-3p
- hsa-miR-520e-3p
- hsa-miR-124-3p
- hsa-miR-641
- hsa-miR-1290
- hsa-miR-1306-3p
- hsa-miR-216a-3p
- hsa-miR-3173-3p
- hsa-miR-362-5p
- hsa-miR-128-3p
- hsa-miR-6838-5p
- hsa-miR-497-3p
- hsa-miR-130b-3p
- hsa-miR-148b-3p
- hsa-miR-556-3p
- hsa-miR-195-3p
- hsa-miR-374b-3p
- hsa-miR-16-1-3p
- hsa-miR-4256
- hsa-miR-342-3p
- hsa-miR-301a-3p
- hsa-miR-4306
- hsa-miR-143-3p
- hsa-miR-500b-5p
- hsa-miR-23a-3p
- hsa-miR-2052
- hsa-miR-32-3p
- hsa-miR-380-3p
- hsa-miR-372-3p
- hsa-miR-15b-3p
- hsa-miR-302e
- hsa-miR-335-3p
- hsa-miR-33b-3p
- hsa-miR-595
- hsa-miR-4295

microRNA set: CCDC6
